endosome to plasma membrane transport vesicle
Drosophila melanogaster, Gene Ontology annotations

A transport vesicle that mediates transport from the endosome to the plasma membrane, and fuses with the plasma membrane to deliver lipids and membrane proteins to the plasma membrane and to release various cargo molecules, such as proteins or hormones, by exocytosis.

Identifier: GO:0070381
Synonyms: endosome to plasma membrane constitutive secretory pathway transport vesicle; endosome-plasma membrane transport vesicle
Parent terms: is a exocytic vesicle
Aspect: cellular component
Evidence codes: IDA direct assay

Genes annotated directly (1):
- Rab35 (Rab35): located in, IDA PMID:20065041
